Organism: Mus musculus
Source: Gene Ontology annotations
Aspect: biological process
Evidence codes: IEA electronic annotation; IMP mutant phenotype; ISO sequence orthology

Genes annotated directly (3):
- Ghsr: involved in, ISO; IEA
- Hmga2 (high mobility group AT-hook 2): acts upstream of or within, IMP (regulates growth hormone secretion) PMID:504232
- Chd7 (chromodomain helicase DNA binding protein 7): involved in, IEA; ISO

Further genes annotated to more specific terms (16):
Drd2 Ghrhr Kalrn Kiss1 Selenot Serp1 Itsn1 Oga Ptpn11 Madd Ghrl Adcyap1 Arhgef7 Gabbr1 Ghrh Sirt1

GO term: regulation of growth hormone secretion
Any process that modulates the frequency, rate or extent of the regulated release of growth hormone from a cell.
Identifier: GO:0060123
Parent terms: is a regulation of peptide hormone secretion
Regulates: regulates growth hormone secretion
Child terms with annotated genes: positive regulation of growth hormone secretion (12); negative regulation of growth hormone secretion (4)
